NR2C1 (nuclear receptor subfamily 2 group C member 1)
Homo sapiens, ChEA3 tissue library, breast

Content: genes co-expressed with the factor in samples of this tissue

Co-expressed genes (300):
ZNF663P, ZMYM6, LSM3P4, ARL4AP1, AGGF1P8, ZNF548, RBMXL1, RP11-667K14.8, RP11-382D8.3, RP11-79J24.1, RP11-1324A7.2, MTND2P3, LAMTOR3P2, GPR75, OR2A14, RP11-444B24.2, RNASE11, C12orf56, RP11-655B23.1, FAM163A, AMER2, PMS2P11, RP11-281O15.5, NXT1P1, AGGF1P7,
RP11-552E4.3, RP11-368M16.8, TRAV8-3, RP11-262M14.2, OR4C9P, RP11-756D7.1, FAUP2, SUCLG2P2, RP11-271K11.1, RPS27AP14, PSMD11, FLVCR1, ATP1B3P1, RPL5P19, RP11-129H15.4, RBMXP1, HSP90AA5P, AC105443.2, OR2A25, CTD-3214H19.12, PPP6R2P1, PRMT1P1, PSMA6P1, AGGF1P5, RP11-74M13.5,
ACTBP12, AGGF1P4, SEC14L3, USP11, RP1-15D7.1, ZNF17, IGHV3-35, PLEKHA3P1, OR4A49P, RFC5, EBLN2, KRT8P17, THOC1, FAUP1, SETD1A, NFATC3, CDK5RAP1, RP11-381O7.3, TOX4P1, USP16, CTD-3222D19.2, BRD8, CARMIL3, AC131097.4, NXT1,
ZNF44, RBM48, RP11-113C12.4, RPL7P56, FBXW4P1, RRN3P1, CTD-2014N11.1, GYPE, TEX13A, ZNF529, DEFB108B, TRIM33, RP11-126O22.6, RP11-162O14.1, RP11-162O14.2, BTBD6P1, RP11-182N22.7, FNTB, SUPT20HL2, AC096582.9, ARHGDIG, AC002400.1, RP11-798G7.4, ZNF382, GGNBP1,
RP11-213G2.5, TBC1D29P, CTD-2265D6.2, RP11-718B12.1, RPL7P50, RP11-126O22.8, SYCP2L, S1PR4, HSFY1, NBPF12, HLA-T, PSAT1P2, XRRA1, SACK1C, RP11-435I10.3, PRKD2, PECR, RP11-621K7.1, CALN1, CFAP299, DDX39A, DUS3L, USP9YP21, LRIT3, TSSK2,
KDM2B, RP11-548H18.2, RIMS1, RINL, RP11-33O4.2, SMIM21, OR2A12, RP11-468E2.4, ARL8A, BMS1P17, FAM27D1, JMY, POLN, RPL32P9, NBPF17P, UBE2FP1, RP4-734P14.4, TRIM60, GABRG3, RP11-383G6.4, RP11-543B16.2, PINLYP, MAP7D2, PLEKHG7, CTC-484M2.1,
HIGD2B, RP11-995C19.2, AC016734.2, RP11-325E5.4, ZNF101, RPL13AP23, TPT1P3, FAM117B, RP11-23E10.4, HSPD1P3, TOGARAM1, SLC5A7, PAXBP1, AC129778.2, ACIN1, HSPA8P4, TRAV9-2, SYTL4, RP11-314A20.1, HAVCR1, PPP4R3A, CALM1P2, CYP3A43, RBMXP4, AC009414.1,
NPM1P43, AGGF1P6, CDC14A, RP11-34P1.1, IRF9, PRELID1P1, PCDHA13, VAX1, RP13-104F24.3, CTD-2651B20.4, EP300, CYLD, RP11-253E3.1, UBE2Q2P2, CALM1P1, FAM131A, ZNF233, GRIN3B, FDXACB1, RPH3A, KRABD4, CIMIP4, GDI2P1, RP11-368M16.9, MTND1P10,
RP11-762H8.2, RPSAP13, NSDHL, MIS12, RHNO1, THOC5, ODAD1, PM20D1, GPR37L1, RPGRIP1L, RPP38, NHEJ1, GDPD4, APBA2, RP11-318K12.1, HAUS6P1, ZNF99, NPIPB9, TIAM1, FUT3, COPS7B, SLC25A19, VSTM4, RP11-627K11.1, MID1IP1,
POMZP3, SPATA18, ACADL, ZNF655, RGS22, ZDHHC17, SETP3, CH17-60O17.11, IGHVII-44-2D, RPSAP49, DLX4, NANOGNB, LRRIQ1, PRPF39, RGPD6, MYSM1, RP11-204C16.4, ZNF195, BTBD6, PTGES3L, ZNF723, LINC00674, GUK1, NUP35, PABPC1P11,
MTX3, LGMNP1, LSM8, GPX6, SRSF2, RP11-380N8.6, RANBP2, HSPD1P7, HSPD1P5, ZNF404, VN1R20P, UGT1A7, FAM135A, SPCS3, FRYL, PIK3CA, CDK17, CEBPG, CCR8, KLHL8, GFRAL, CNTF, USP32P2, DUXAP9, GPR63,
ARSF, IGHVII-28-2, CTA-351J1.1, NR4A2, GLRA2, RP11-159D12.5, ANKRD10, CHD3, CFL1P1, KCNJ10, CYSLTR2, RPL23AP66, HIBCH, RPL13AP25, AC083899.1, DMTF1, RP11-574M7.1, RP11-104C4.2, ARSFP1, TUBB8P10, DDX50P1, CEP95, ZNF284, ZNF551, ATP11C
